Gene set: Negative Regulation Of NMDA Receptor-Mediated Neuronal Transmission R-HSA-9617324
Species: Homo sapiens
Database: Enrichr library Reactome 2022
Set type: genes taking part in a curated pathway
Resource: https://reactome.org/download-data

Genes (21):
- NEFL (neurofilament light chain)
- GRIN2D (glutamate ionotropic receptor NMDA type subunit 2D)
- GRIN2B (glutamate ionotropic receptor NMDA type subunit 2B)
- DLG1 (discs large MAGUK scaffold protein 1)
- CAMK2A (calcium/calmodulin dependent protein kinase II alpha)
- CAMK2B (calcium/calmodulin dependent protein kinase II beta)
- PPM1E (protein phosphatase, Mg2+/Mn2+ dependent 1E)
- PPM1F (protein phosphatase, Mg2+/Mn2+ dependent 1F)
- CAMK2G (calcium/calmodulin dependent protein kinase II gamma)
- ACTN2 (actinin alpha 2)
- CAMK4 (calcium/calmodulin dependent protein kinase IV)
- LRRC7 (leucine rich repeat containing 7)
- CAMK2D (calcium/calmodulin dependent protein kinase II delta)
- GPRIN1 (G protein regulated inducer of neurite outgrowth 1)
- LLGL1 (LLGL scribble cell polarity complex component 1)
- CALM1 (calmodulin 1)
- GRIN2C (glutamate ionotropic receptor NMDA type subunit 2C)
- MPP3 (MAGUK p55 scaffold protein 3)
- CAMK1 (calcium/calmodulin dependent protein kinase I)
- GRIN2A (glutamate ionotropic receptor NMDA type subunit 2A)
- MPP2 (MAGUK p55 scaffold protein 2)
